COIL (Homo sapiens): relations recorded in curated interaction databases

COIL interacts with ACOT7 (BioGRID) [PMID 34079125]; ACOT9 (BioGRID) [PMID 34079125]; ACTN1 (IntAct/BioGRID/HPRD) [PMID 16713569]; ACTN2 (IntAct/BioGRID/HPRD) [PMID 16713569]; ACTN4 (IntAct/BioGRID/HPRD) [PMID 16713569]; ADAMTS12 (IntAct/BioGRID) [PMID 32296183]; AFF4 (BioGRID) [PMID 34079125]; AGGF1 (BioGRID) [PMID 34079125]; AGPAT1 (BioGRID) [PMID 34079125]; AHSA1 (BioGRID) [PMID 34079125]; AK6 (IntAct/HPRD) [PMID 16079131]; AKT2 (BioGRID) [PMID 34079125]; ANKRD11 (BioGRID) [PMID 34079125]; ANKS1B (IntAct) [PMID 15862129]; ANLN (BioGRID) [PMID 31586073]; AP3M1 (BioGRID) [PMID 34079125]; APEX1 (BioGRID) [PMID 34079125]; APP (BioGRID) [PMID 21832049]; ARF4 (BioGRID) [PMID 34079125]; ARID3B (BioGRID) [PMID 34079125]; ARL1 (BioGRID) [PMID 34079125]; ARL4D (BioGRID) [PMID 35844135]; ARMCX1 (IntAct/BioGRID) [PMID 25416956]; ATAD3A (BioGRID) [PMID 34079125]; ATG16L1 (BioGRID) [PMID 30196744].
COIL interacts with ATP13A1 (BioGRID) [PMID 34079125]; ATP1A1 (BioGRID) [PMID 34079125]; ATP2A2 (BioGRID) [PMID 34079125]; ATP5F1A (BioGRID) [PMID 34079125]; ATP5F1C (BioGRID) [PMID 34079125]; ATXN1 (IntAct/BioGRID/HPRD) [PMID 12757932, 16713569, 18439907, 32814053]; ATXN1L (BioGRID) [PMID 16713569]; BAZ2B (BioGRID) [PMID 34079125]; BBX (BioGRID) [PMID 34079125]; BCL11A (BioGRID) [PMID 34079125]; BCOR (BioGRID) [PMID 34079125]; BCORL1 (BioGRID) [PMID 34079125]; BIRC3 (BioGRID) [PMID 30948266]; BLM (BioGRID) [PMID 34079125]; BMS1 (BioGRID) [PMID 34079125]; BRD2 (BioGRID) [PMID 34079125]; BRD3 (BioGRID) [PMID 34079125]; BRIX1 (BioGRID) [PMID 34079125]; BRPF1 (BioGRID) [PMID 34079125]; BUD31 (BioGRID) [PMID 34079125]; BYSL (IntAct/BioGRID/HPRD) [PMID 16713569, 25416956, 27107012, 32296183]; C1QBP (IntAct/BioGRID/HPRD) [PMID 16713569]; C1orf35 (BioGRID) [PMID 34079125]; C9orf72 (IntAct/BioGRID) [PMID 32296183]; CACTIN (BioGRID) [PMID 34079125].
COIL interacts with CAND1 (BioGRID) [PMID 34079125]; CASP8AP2 (BioGRID) [PMID 34079125]; CASZ1 (BioGRID) [PMID 34079125]; CBX3 (BioGRID) [PMID 34079125]; CBX4 (BioGRID) [PMID 34079125]; CBX5 (BioGRID) [PMID 34079125]; CCDC136 (IntAct/BioGRID) [PMID 16713569]; CCDC159 (BioGRID) [PMID 16713569]; CCDC174 (BioGRID) [PMID 34079125]; CCDC57 (IntAct/BioGRID) [PMID 32296183]; CCNE1 (BioGRID/HPRD) [PMID 10751146]; CCT4 (BioGRID) [PMID 34079125]; CDC23 (IntAct/BioGRID) [PMID 25416956]; CDC5L (BioGRID) [PMID 29395067]; CDIPT (BioGRID) [PMID 34079125]; CDK1 (BioGRID) [PMID 34079125]; CDK11A (BioGRID) [PMID 34079125]; CDK2 (HPRD) [PMID 11102515]; CDK7 (IntAct/BioGRID) [PMID 29568061]; CDK9 (BioGRID) [PMID 34079125]; CEBPZ (BioGRID) [PMID 34079125]; CENPC (BioGRID) [PMID 34079125]; CEP70 (IntAct/BioGRID/HPRD) [PMID 16713569]; CEP76 (IntAct/BioGRID/HPRD) [PMID 16713569]; CERS2 (BioGRID) [PMID 34079125].
COIL interacts with CFDP1 (BioGRID) [PMID 34079125]; CFTR (IntAct) [PMID 36012204]; CHCHD1 (BioGRID) [PMID 32877691]; CHD1 (BioGRID) [PMID 34079125]; CHD3 (BioGRID) [PMID 28977666]; CHD4 (BioGRID) [PMID 28977666]; CHD6 (BioGRID) [PMID 34079125]; CHD7 (BioGRID) [PMID 34079125]; CHD8 (BioGRID) [PMID 34079125]; CHD9 (BioGRID) [PMID 34079125]; CIT (BioGRID) [PMID 31586073]; CLASRP (BioGRID) [PMID 34079125]; CLN6 (BioGRID) [PMID 34079125]; CLPTM1 (BioGRID) [PMID 34079125]; CLPTM1L (BioGRID) [PMID 34079125]; CNIH4 (BioGRID) [PMID 34079125]; CRNKL1 (BioGRID) [PMID 34079125]; CSNK2A2 (IntAct/BioGRID) [PMID 23455922]; CSNK2B (IntAct/BioGRID/HPRD) [PMID 16713569]; CTR9 (BioGRID) [PMID 34079125]; CWF19L2 (BioGRID) [PMID 34079125]; CYB5B (BioGRID) [PMID 34079125]; CYB5R2 (IntAct/BioGRID/HPRD) [PMID 16713569]; DACH1 (BioGRID) [PMID 34079125]; DAXX (BioGRID) [PMID 25416818].
COIL interacts with DCP2 (BioGRID) [PMID 33961781]; DCPS (BioGRID) [PMID 29478914]; DDRGK1 (BioGRID) [PMID 32807901]; DDX18 (BioGRID) [PMID 34079125]; DDX19B (BioGRID) [PMID 34079125]; DDX20 (DIP/BioGRID) [PMID 21072240, 34079125]; DDX23 (BioGRID) [PMID 34079125]; DDX24 (BioGRID) [PMID 34079125]; DDX31 (BioGRID) [PMID 34079125]; DDX41 (BioGRID) [PMID 34079125]; DDX47 (BioGRID) [PMID 34079125]; DDX52 (BioGRID) [PMID 34079125]; DDX54 (BioGRID) [PMID 34079125]; DDX56 (BioGRID) [PMID 34079125]; DENND2D (BioGRID) [PMID 26186194]; DHCR7 (BioGRID) [PMID 34079125]; DHX16 (IntAct/BioGRID/HPRD) [PMID 16713569, 34079125]; DHX30 (BioGRID) [PMID 34079125]; DHX38 (BioGRID) [PMID 34079125]; DHX40 (BioGRID) [PMID 34079125]; DHX8 (BioGRID) [PMID 34079125]; DKC1 (BioGRID) [PMID 34079125]; DLX6 (BioGRID) [PMID 34079125]; DNAJA3 (IntAct/BioGRID/HPRD) [PMID 16713569]; DNAJC8 (BioGRID) [PMID 34079125].
COIL interacts with DNAJC9 (BioGRID) [PMID 34079125]; DOT1L (BioGRID) [PMID 35850772]; DRG1 (IntAct/BioGRID) [PMID 25416956]; DSTN (BioGRID) [PMID 34079125]; DUSP5 (IntAct/BioGRID) [PMID 27880917]; DYNC2I2 (IntAct/BioGRID) [PMID 25416956]; E2F1 (BIND) [PMID 12808131]; E2F4 (BioGRID) [PMID 35253629]; ECT2 (BioGRID) [PMID 31586073]; EHMT1 (BioGRID) [PMID 34079125]; EHMT2 (BioGRID) [PMID 34079125]; EIF2AK2 (BioGRID) [PMID 34079125]; EIF3F (BioGRID) [PMID 34079125]; ELAVL1 (BioGRID) [PMID 34079125]; ELF2 (BioGRID) [PMID 34079125]; ELOA (BioGRID) [PMID 34079125]; ELOA2 (IntAct/BioGRID/HPRD) [PMID 16713569]; EPB41L5 (BioGRID) [PMID 33961781]; ERICH1 (BioGRID) [PMID 34079125]; ESF1 (BioGRID) [PMID 34079125]; ESR2 (IntAct) [PMID 21182203]; ESS2 (BioGRID) [PMID 34079125]; FAF2 (BioGRID) [PMID 34079125]; FAM217B (BioGRID) [PMID 33961781]; FARSA (BioGRID) [PMID 34079125].
COIL interacts with FASTKD5 (BioGRID) [PMID 34079125]; FBL (IntAct/BioGRID) [PMID 29568061, 34079125]; FGF12 (IntAct/BioGRID) [PMID 25416956]; FHL5 (IntAct/BioGRID/HPRD) [PMID 16713569]; FOXC1 (BioGRID) [PMID 34079125]; FOXK1 (BioGRID) [PMID 34079125]; FRG1 (BioGRID) [PMID 34079125]; FXR1 (IntAct/BioGRID) [PMID 21653829]; FXR2 (IntAct/BioGRID/HPRD) [PMID 16713569]; G3BP1 (IntAct) [PMID 34901782]; G3BP2 (IntAct/BioGRID) [PMID 34901782, 35271311]; GCC1 (IntAct/BioGRID/HPRD) [PMID 16713569]; GLB1L3 (BioGRID) [PMID 33961781]; GNPAT (BioGRID) [PMID 34079125]; GPATCH4 (BioGRID) [PMID 34079125]; GPX4 (BioGRID) [PMID 34079125]; GRWD1 (BioGRID) [PMID 34079125]; GTF2E1 (BioGRID) [PMID 34079125]; GTF2F1 (BioGRID) [PMID 22939629, 34079125]; GTF3C1 (BioGRID) [PMID 34079125]; GTF3C3 (BioGRID) [PMID 34079125]; GTF3C4 (BioGRID) [PMID 34079125]; GTF3C5 (BioGRID) [PMID 34079125]; GTPBP4 (BioGRID) [PMID 34079125]; H2AC12 (IntAct/BioGRID) [PMID 30021884].
COIL interacts with H2BC9 (IntAct/BioGRID) [PMID 30021884]; H4C1 (BioGRID) [PMID 30804502]; H4C11 (BioGRID) [PMID 30804502]; H4C12 (BioGRID) [PMID 30804502]; H4C13 (BioGRID) [PMID 30804502]; H4C14 (BioGRID) [PMID 30804502]; H4C15 (BioGRID) [PMID 30804502]; H4C16 (BioGRID) [PMID 30804502]; H4C2 (BioGRID) [PMID 30804502]; H4C3 (BioGRID) [PMID 30804502]; H4C4 (BioGRID) [PMID 30804502]; H4C5 (BioGRID) [PMID 30804502]; H4C6 (BioGRID) [PMID 30804502]; H4C8 (BioGRID) [PMID 30804502]; H4C9 (BioGRID) [PMID 30804502]; HABP4 (IntAct) [PMID 19523114]; HDAC1 (BioGRID) [PMID 34079125]; HDLBP (BioGRID) [PMID 36244648]; HELLS (BioGRID) [PMID 34079125]; HIVEP1 (BioGRID) [PMID 34079125]; HLTF (BioGRID) [PMID 34079125]; HMBOX1 (IntAct) [PMID 23685356]; HMGB1 (BioGRID) [PMID 34079125]; HMGB2 (BioGRID) [PMID 34079125]; HNRNPD (BioGRID) [PMID 34079125].
COIL interacts with HOXA13 (BioGRID) [PMID 34079125]; HOXA5 (BioGRID) [PMID 34079125]; HOXB9 (BioGRID) [PMID 34079125]; HOXC13 (BioGRID) [PMID 34079125]; HOXC9 (BioGRID) [PMID 34079125]; HOXD13 (BioGRID) [PMID 34079125]; HSD17B10 (BioGRID) [PMID 34079125]; HSD17B12 (BioGRID) [PMID 34079125]; HSF2BP (IntAct/BioGRID) [PMID 32296183]; HTATSF1 (BioGRID) [PMID 34079125]; ICE1 (BioGRID) [PMID 24413172]; IFI16 (BioGRID) [PMID 25693804]; IK (BioGRID) [PMID 34079125]; IPO4 (BioGRID) [PMID 34079125]; IPO5 (BioGRID) [PMID 34079125]; JADE3 (BioGRID) [PMID 34079125]; KALRN (IntAct/BioGRID/HPRD) [PMID 16713569]; KAT7 (BioGRID) [PMID 34079125]; KAZN (IntAct/BioGRID) [PMID 16713569]; KCNE3 (BioGRID) [PMID 33961781]; KDELR1 (BioGRID) [PMID 34079125]; KDM1A (IntAct/BioGRID) [PMID 32296183]; KDM2B (BioGRID) [PMID 34079125]; KDM4B (BioGRID) [PMID 34079125]; KIF14 (BioGRID) [PMID 31586073].
COIL interacts with KIF20A (BioGRID) [PMID 31586073]; KIF23 (BioGRID) [PMID 31586073, 34079125]; KIFBP (BioGRID) [PMID 34079125]; KIFC1 (BioGRID) [PMID 34079125]; KLC2 (IntAct/BioGRID/HPRD) [PMID 16713569]; KLC4 (IntAct/BioGRID/HPRD) [PMID 16713569]; KLHDC3 (BioGRID) [PMID 33961781]; KLHL42 (IntAct/BioGRID/HPRD) [PMID 16713569]; KLHL8 (IntAct/BioGRID/HPRD) [PMID 16713569]; KNOP1 (BioGRID) [PMID 34079125]; KPNA1 (BioGRID) [PMID 34079125]; KPNA2 (BioGRID) [PMID 34079125]; KPNA3 (IntAct/BioGRID/HPRD) [PMID 16713569, 34079125]; KYNU (BioGRID) [PMID 22939629]; L3MBTL3 (BioGRID) [PMID 34079125]; LACTB2 (BioGRID) [PMID 22939629]; LARP7 (BioGRID) [PMID 26725010, 29845934]; LAS1L (BioGRID) [PMID 34079125]; LEO1 (BioGRID) [PMID 34079125]; LMF2 (BioGRID) [PMID 34079125]; LNX1 (IntAct/BioGRID/HPRD) [PMID 16713569]; LONP1 (BioGRID) [PMID 34079125]; LRPPRC (BioGRID) [PMID 34079125]; LRRC41 (BioGRID) [PMID 34079125]; LRRK2 (IntAct/BioGRID) [PMID 31046837].
COIL interacts with LSM11 (BioGRID) [PMID 34079125]; LSM2 (BioGRID) [PMID 29395067]; LSM4 (BioGRID) [PMID 29395067]; LSM6 (BioGRID) [PMID 33961781]; MAB21L2 (BioGRID) [PMID 33961781]; MAD1L1 (IntAct/BioGRID/HPRD) [PMID 16713569]; MAX (BIND) [PMID 12808131]; MCM7 (BioGRID) [PMID 34079125]; MCRS1 (IntAct/BioGRID) [PMID 32296183]; MFAP1 (IntAct/BioGRID) [PMID 25416956, 34079125]; MGA (BioGRID) [PMID 34079125]; MKI67 (IntAct/BioGRID) [PMID 26949251]; MLLT1 (BioGRID) [PMID 34079125]; MLLT3 (BioGRID) [PMID 34079125]; MLLT6 (BioGRID) [PMID 34079125]; MNX1 (BioGRID) [PMID 34079125]; MOB3A (BioGRID) [PMID 37536630]; MOB3C (BioGRID) [PMID 37536630]; MORC2 (BioGRID) [PMID 34079125]; MPND (BioGRID) [PMID 34079125]; MSH2 (BioGRID) [PMID 34079125]; MSH3 (BioGRID) [PMID 34079125]; MSH6 (BioGRID) [PMID 34079125]; MTRFR (BioGRID) [PMID 32877691]; MYBBP1A (IntAct) [PMID 19928837].
COIL interacts with MYBL2 (BioGRID) [PMID 34079125]; MYC (BIND/BioGRID) [PMID 12808131, 35013218, 36424410]; MYCN (BioGRID) [PMID 35013218]; MYO10 (BioGRID) [PMID 36861887]; MYO15B (BioGRID) [PMID 32296183]; MYO5B (IntAct/BioGRID/HPRD) [PMID 16713569]; NAA40 (BioGRID) [PMID 33916271]; NACC1 (BioGRID) [PMID 34079125]; NAMPT (BioGRID) [PMID 34079125]; NCBP3 (BioGRID) [PMID 34079125]; NCLN (BioGRID) [PMID 34079125]; NDUFA4 (BioGRID) [PMID 34079125]; NELFA (BioGRID) [PMID 34079125]; NELFB (BioGRID) [PMID 34079125]; NFATC2IP (BioGRID) [PMID 34079125]; NFIA (BioGRID) [PMID 34079125]; NFIC (BioGRID) [PMID 34079125]; NFRKB (BioGRID) [PMID 34079125]; NFU1 (IntAct/BioGRID) [PMID 32296183]; NIF3L1 (IntAct/BioGRID) [PMID 16713569]; NIFK (BioGRID) [PMID 34079125]; NIP7 (BioGRID) [PMID 34079125]; NIPBL (BioGRID) [PMID 34079125]; NKAPD1 (IntAct/BioGRID) [PMID 32296183]; NOC2L (BioGRID) [PMID 34079125].
COIL interacts with NOL10 (BioGRID) [PMID 34079125]; NOLC1 (BioGRID/HPRD) [PMID 9679133, 34079125]; NOP10 (BioGRID) [PMID 33961781]; NOP14 (BioGRID) [PMID 34079125]; NOP56 (BioGRID) [PMID 34079125]; NOP58 (BioGRID) [PMID 34079125]; NPAT (BioGRID) [PMID 34079125]; NR2C2 (BioGRID) [PMID 30463901]; NSD1 (BioGRID) [PMID 34079125]; NSD2 (BioGRID) [PMID 34079125]; NSD3 (BioGRID) [PMID 34079125]; NTAQ1 (IntAct/BioGRID/HPRD) [PMID 16713569, 27107012]; NUBP2 (BioGRID) [PMID 34079125]; NUDT18 (IntAct/BioGRID/HPRD) [PMID 16713569]; NUP188 (BioGRID) [PMID 34079125]; NUP205 (BioGRID) [PMID 34079125]; NUP43 (BioGRID) [PMID 37689310]; NUP50 (BioGRID) [PMID 34079125]; NUP85 (BioGRID) [PMID 34079125]; NUP93 (BioGRID) [PMID 34079125]; NXF1 (BioGRID) [PMID 29395067]; OBSL1 (BioGRID) [PMID 24711643]; OGT (BioGRID) [PMID 32994395]; PAF1 (BioGRID) [PMID 34079125]; PARP1 (BioGRID) [PMID 35013556].
COIL interacts with PBRM1 (BioGRID) [PMID 34079125]; PCID2 (BioGRID) [PMID 34079125]; PDCD11 (BioGRID) [PMID 34079125]; PDE4D (IntAct/BioGRID) [PMID 25416956, 32296183]; PDLIM5 (IntAct/BioGRID) [PMID 25416956, 31515488]; PDS5A (BioGRID) [PMID 34079125]; PDS5B (BioGRID) [PMID 34079125]; PEBP1 (BioGRID) [PMID 34079125]; PFKL (BioGRID) [PMID 34079125]; PGRMC1 (BioGRID) [PMID 34079125]; PGRMC2 (HPRD) [PMID 16713569]; PHB1 (BioGRID) [PMID 34079125]; PHF2 (BioGRID) [PMID 34079125]; PHF6 (BioGRID) [PMID 34079125]; PHF8 (BioGRID) [PMID 34079125]; PIAS2 (BioGRID) [PMID 34079125]; PIAS4 (HPRD) [PMID 16219678]; PICK1 (IntAct/BioGRID/HPRD) [PMID 16713569]; PIH1D1 (IntAct) [PMID 24656813]; PIK3CA (IntAct) [PMID 34591642]; PIM3 (IntAct/BioGRID) [PMID 32707033]; PINX1 (BioGRID) [PMID 34079125]; PLEKHA4 (BioGRID) [PMID 31091453]; PLEKHG4 (IntAct/BioGRID) [PMID 16713569]; PLK1 (BioGRID) [PMID 34079125].
COIL interacts with PLOD3 (IntAct/BioGRID) [PMID 32296183]; POGZ (BioGRID) [PMID 34079125]; POLR1E (BioGRID) [PMID 34079125]; POLR1G (BioGRID) [PMID 34079125]; POLR2L (IntAct/BioGRID) [PMID 21516116, 25416956]; POLR3C (IntAct/BioGRID) [PMID 32296183]; PPAN (BioGRID) [PMID 34079125]; PPIL2 (BioGRID) [PMID 34079125]; PPIL4 (BioGRID) [PMID 34079125]; PPM1G (IntAct) [PMID 19435804]; PRAF2 (BioGRID) [PMID 34079125]; PREPL (IntAct/BioGRID/HPRD) [PMID 16713569]; PRMT1 (IntAct/BioGRID/HPRD) [PMID 16713569]; PRMT8 (IntAct/BioGRID/HPRD) [PMID 16713569]; PROKR1 (HPRD) [PMID 16713569]; PRPF3 (BioGRID) [PMID 33961781, 34079125]; PRPF31 (BioGRID) [PMID 34079125]; PRPF4 (BioGRID) [PMID 33961781, 34079125]; PRPF6 (BioGRID) [PMID 34079125]; PSMA1 (IntAct/BioGRID/HPRD) [PMID 16713569]; PSMA5 (BioGRID) [PMID 34831298]; PSME3 (IntAct/BioGRID/HPRD) [PMID 16713569, 26186194, 28514442, 29934401, 32296183, 33961781 and 2 more]; PTBP3 (BioGRID) [PMID 34079125]; PTPN2 (BioGRID) [PMID 33961781]; PTPRT (HPRD) [PMID 16713569].
COIL interacts with PTS (IntAct/BioGRID) [PMID 25416956]; RAB10 (HPRD) [PMID 16713569]; RAD18 (BioGRID) [PMID 34079125]; RAD21 (BioGRID) [PMID 34079125]; RAF1 (BioGRID) [PMID 36244648]; RBM15 (BioGRID) [PMID 34079125]; RBM28 (BioGRID) [PMID 34079125]; RBM34 (BioGRID) [PMID 34079125]; RBM39 (BioGRID) [PMID 28302793]; RBM41 (BioGRID) [PMID 34079125]; RBM4B (BioGRID) [PMID 33961781]; REEP5 (BioGRID) [PMID 34079125]; RFC5 (BioGRID) [PMID 34079125]; RGPD5 (BioGRID) [PMID 34079125]; RGPD6 (BioGRID) [PMID 34079125]; RHOBTB1 (BioGRID) [PMID 31871319]; RIOK1 (BioGRID) [PMID 34079125]; RLF (BioGRID) [PMID 34079125]; RNF113A (BioGRID) [PMID 34079125]; RNF169 (BioGRID) [PMID 34079125]; RNF43 (BioGRID) [PMID 35676246]; RPL15 (BioGRID) [PMID 34079125]; RPL18A (BioGRID) [PMID 34079125]; RPL3 (BioGRID) [PMID 34079125]; RPL31 (BioGRID) [PMID 34079125].
COIL interacts with RPL34 (BioGRID) [PMID 34079125]; RPL5 (BioGRID) [PMID 34079125]; RPL6 (BioGRID) [PMID 34079125]; RPL7A (BioGRID) [PMID 34079125]; RPL9 (BioGRID) [PMID 34079125]; RPL9P7 (BioGRID) [PMID 34079125]; RPL9P8 (BioGRID) [PMID 34079125]; RPN1 (BioGRID) [PMID 34079125]; RPS15A (BioGRID) [PMID 34079125]; RPS2 (BioGRID) [PMID 33961781]; RPS24 (BioGRID) [PMID 34079125]; RPS27 (BioGRID) [PMID 34079125]; RPS3 (BioGRID) [PMID 34079125]; RPS4X (BioGRID) [PMID 34079125]; RPS6 (BioGRID) [PMID 34079125]; RREB1 (BioGRID) [PMID 34079125]; RRP12 (BioGRID) [PMID 34079125]; RRP1B (IntAct) [PMID 20926688]; RSBN1 (BioGRID) [PMID 34079125]; RSBN1L (BioGRID) [PMID 34079125]; RSL1D1 (BioGRID) [PMID 34079125]; RTF1 (BioGRID) [PMID 34079125]; SART3 (IntAct/BioGRID/HPRD) [PMID 16713569, 33961781, 34079125]; SCYL1 (IntAct/BioGRID/HPRD) [PMID 16713569]; SDAD1 (BioGRID) [PMID 34079125].
COIL interacts with SEC61A1 (BioGRID) [PMID 34079125]; SELENOI (BioGRID) [PMID 34079125]; SERPINH1 (BioGRID) [PMID 34079125]; SF3A1 (BioGRID) [PMID 35271311]; SFXN1 (BioGRID) [PMID 34079125]; SGO2 (BioGRID) [PMID 34079125]; SIRT1 (BioGRID) [PMID 34079125]; SIRT7 (BioGRID) [PMID 22586326]; SLBP (BioGRID) [PMID 34079125]; SLC16A1 (BioGRID) [PMID 34079125]; SLC25A1 (BioGRID) [PMID 34079125]; SLC25A10 (BioGRID) [PMID 34079125]; SLC25A11 (BioGRID) [PMID 34079125]; SLC25A13 (BioGRID) [PMID 34079125]; SLC25A4 (BioGRID) [PMID 34079125]; SLC25A5 (BioGRID) [PMID 34079125]; SLC25A6 (BioGRID) [PMID 34079125]; SLC2A1 (BioGRID) [PMID 34079125]; SLC35F6 (BioGRID) [PMID 34079125]; SLU7 (BioGRID) [PMID 34079125]; SMARCA1 (BioGRID) [PMID 34079125]; SMARCAD1 (BioGRID) [PMID 34079125]; SMC1A (BioGRID) [PMID 34079125]; SMC5 (IntAct) [PMID 36373674]; SMG7 (BioGRID) [PMID 29395067].
COIL interacts with SMN1 (IntAct/DIP/BioGRID/HPRD) [PMID 11641277, 12361597, 21070772, 21072240, 22939629, 34079125 and 1 more]; SMN2 (IntAct/DIP/BioGRID/HPRD) [PMID 11641277, 12361597, 21070772, 21072240, 22939629, 34079125 and 1 more]; SMNDC1 (BioGRID) [PMID 34079125]; SNRNP200 (BioGRID) [PMID 34079125]; SNRNP40 (BioGRID) [PMID 37689310]; SNRPA1 (BioGRID) [PMID 26186194, 33961781]; SNRPB (IntAct/DIP/BioGRID/HPRD) [PMID 11641277, 21070772, 21072240, 35271311]; SNRPB2 (BioGRID) [PMID 33961781, 35271311]; SNRPC (BioGRID) [PMID 33961781]; SNRPD2 (BioGRID) [PMID 34079125]; SNRPE (BioGRID) [PMID 33961781]; SNRPF (IntAct/BioGRID) [PMID 25416956, 32296183, 33961781]; SNRPN (IntAct/BioGRID) [PMID 28514442, 33961781]; SNX6 (IntAct/BioGRID/HPRD) [PMID 16713569]; SPANXN2 (IntAct/BioGRID) [PMID 32296183]; SPNS1 (BioGRID) [PMID 34079125]; SPSB4 (BioGRID) [PMID 33961781]; SPTY2D1 (BioGRID) [PMID 34079125]; SRBD1 (BioGRID) [PMID 34079125]; SRFBP1 (BioGRID) [PMID 34079125]; SRPK2 (IntAct/BioGRID) [PMID 32296183]; SSR4 (BioGRID) [PMID 34079125]; SSRP1 (BioGRID) [PMID 34079125]; STAG2 (BioGRID) [PMID 34079125]; STEEP1 (BioGRID) [PMID 34079125].
COIL interacts with STT3A (BioGRID) [PMID 34079125]; STUB1 (BioGRID) [PMID 34079125]; SULT1A1 (BioGRID) [PMID 34079125]; SUPT16H (BioGRID) [PMID 34079125]; SUPT5H (BioGRID) [PMID 34079125]; SUPT6H (BioGRID) [PMID 34079125]; SURF4 (BioGRID) [PMID 34079125]; TAF1 (BIND/BioGRID) [PMID 12808131, 34079125]; TAF9 (IntAct/BioGRID/HPRD) [PMID 16079131, 16713569]; TCAF1 (IntAct/BioGRID/HPRD) [PMID 16713569]; TCF20 (BioGRID) [PMID 34079125]; TDP2 (BioGRID) [PMID 34079125]; TECR (BioGRID) [PMID 34079125]; TENT4B (BioGRID) [PMID 34079125]; TERT (IntAct) [PMID 24550003]; TEX10 (BioGRID) [PMID 34079125]; TFAP2A (BioGRID) [PMID 34079125]; TFAP4 (BioGRID) [PMID 34079125]; TFCP2 (IntAct/BioGRID/HPRD) [PMID 16713569]; TGS1 (IntAct/BioGRID/HPRD) [PMID 16713569, 34079125]; TIPARP (BioGRID) [PMID 35439318]; TMPRSS11B (BioGRID) [PMID 33961781]; TNPO1 (BioGRID) [PMID 34079125]; TNPO3 (BioGRID) [PMID 34079125]; TOMM40 (BioGRID) [PMID 34079125].
COIL interacts with TOP1 (BioGRID) [PMID 34079125]; TOP2A (BioGRID) [PMID 34079125]; TOP2B (BioGRID) [PMID 34079125]; TRIM5 (BioGRID) [PMID 26748714]; TRIP13 (BioGRID) [PMID 34079125]; TSPYL1 (BioGRID) [PMID 34079125]; TSPYL2 (IntAct/BioGRID/HPRD) [PMID 16713569]; TUBA1A (BioGRID) [PMID 34079125]; TUBB2A (BioGRID) [PMID 34079125]; TUBB3 (BioGRID) [PMID 34079125]; TUBG1 (BioGRID) [PMID 34079125]; UBL5 (BioGRID) [PMID 23726919]; UBTF (BioGRID) [PMID 34079125]; UQCRC2 (BioGRID) [PMID 34079125]; URB1 (BioGRID) [PMID 34079125]; USP7 (BioGRID) [PMID 34079125]; USPL1 (IntAct/BioGRID) [PMID 22878415, 24413172]; UTP20 (BioGRID) [PMID 34079125]; UTP4 (BioGRID) [PMID 34079125]; UVSSA (BioGRID) [PMID 34079125]; VAPB (BioGRID) [PMID 35271311]; VCP (BioGRID) [PMID 23383273]; VDAC2 (BioGRID) [PMID 34079125]; VDAC3 (BioGRID) [PMID 34079125]; VRK1 (IntAct/BioGRID) [PMID 21920476, 26068304, 34079125].
COIL interacts with VRK2 (IntAct) [PMID 21920476]; WBP4 (BioGRID) [PMID 34079125]; WDR3 (BioGRID) [PMID 34079125]; WDR36 (BioGRID) [PMID 34079125]; WIZ (BioGRID) [PMID 34079125]; WRAP53 (IntAct/DIP) [PMID 21072240]; WRNIP1 (BioGRID) [PMID 34079125]; WWOX (BioGRID) [PMID 24550385]; XPC (BioGRID) [PMID 34079125]; XPO1 (BioGRID) [PMID 26673895, 34079125]; XPO7 (BioGRID) [PMID 34079125]; XRCC5 (IntAct/BioGRID) [PMID 21070772]; XRCC6 (IntAct/BioGRID) [PMID 21070772, 30585729]; YARS1 (BioGRID) [PMID 34079125]; YTHDC1 (BioGRID) [PMID 34079125]; YY1 (BioGRID) [PMID 34079125]; ZBED4 (BioGRID) [PMID 34079125]; ZBTB10 (BioGRID) [PMID 34079125]; ZBTB11 (BioGRID) [PMID 34079125]; ZBTB2 (BioGRID) [PMID 33301849]; ZBTB21 (BioGRID) [PMID 34079125]; ZBTB25 (IntAct/BioGRID/HPRD) [PMID 16713569]; ZBTB9 (BioGRID) [PMID 34079125]; ZC3H18 (BioGRID) [PMID 34079125]; ZCCHC10 (IntAct/BioGRID) [PMID 25416956].
COIL interacts with ZFP62 (BioGRID) [PMID 34079125]; ZKSCAN4 (BioGRID) [PMID 34079125]; ZMAT2 (BioGRID) [PMID 34079125]; ZNF136 (BioGRID) [PMID 34079125]; ZNF148 (BioGRID) [PMID 34079125]; ZNF174 (BioGRID) [PMID 34079125]; ZNF226 (BioGRID) [PMID 34079125]; ZNF24 (BioGRID) [PMID 34079125]; ZNF277 (IntAct/BioGRID/HPRD) [PMID 16713569, 25416956, 32296183]; ZNF281 (BioGRID) [PMID 34079125]; ZNF292 (BioGRID) [PMID 34079125]; ZNF330 (BioGRID) [PMID 34079125]; ZNF362 (BioGRID) [PMID 34079125]; ZNF384 (BioGRID) [PMID 34079125]; ZNF462 (BioGRID) [PMID 34079125]; ZNF512 (BioGRID) [PMID 34079125]; ZNF512B (BioGRID) [PMID 34079125]; ZNF536 (BioGRID) [PMID 34079125]; ZNF629 (BioGRID) [PMID 34079125]; ZNF644 (BioGRID) [PMID 34079125]; ZNF711 (BioGRID) [PMID 34079125]; ZNF780A (BioGRID) [PMID 34079125]; ZRANB1 (BioGRID) [PMID 35944360]; ZRANB2 (BioGRID) [PMID 34079125]; ZSCAN21 (BioGRID) [PMID 34079125].
COIL is in a complex with TIMM50 (CORUM) [PMID 16008839].